Set: PRE1
Species: Saccharomyces cerevisiae
Database: YeastEnrichr library PPI Hubs BioGRID 2018
Set type: interaction partners of the named gene

Genes (128):
ACC1, ACK1, ADD66, ASC1, ATXN3, BFR1, BLM10, BMH1, BMH2, BRE5, CDC14, CDC28, CDC4, CDC48, CDC53, CIN8, CLB5, COQ11, COQ9, CTR9, CUZ1, DBP9, DHH1, DSK2, ECM29,
EFT1, ENO2, FUB1, GDE1, HSC82, HTB1, HUL5, ILV6, IRC25, LEO1, MED8, NAB2, NAS6, OLA1, PAC2, PAF1, PBA1, PDS5, PDX1, POC4, PPH22, PRE1, PRE10, PRE2, PRE3,
PRE4, PRE5, PRE6, PRE7, PRE8, PRE9, PRS2, PSA1, PTC7, PUB1, PUP1, PUP2, PUP3, RAD23, RAD23B, RAD6, RKR1, RPL12A, RPL13A, RPL2B, RPL4A, RPL4B, RPL5, RPL9A, RPN1,
RPN10, RPN11, RPN12, RPN13, RPN2, RPN3, RPN5, RPN6, RPN7, RPN8, RPN9, RPO21, RPT1, RPT2, RPT3, RPT4, RPT5, RPT6, RTF1, SBP1, SCL1, SEM1, SHM2, SIC1, SKP1,
SLI15, SPB4, SRS2, SSA1, SSA2, SSA4, SSB2, SSE1, TEF1, TEF2, TEF4, TOS8, TRP5, UBC, UBC1, UBC4, UBI4, UBP6, UBQLN1, UBX5, UMP1, URA2, WSS1, YEF3, YHR033W,
YJL132W, YKU80, YLL054C
